Organism: Homo sapiens
Source: CellMarker 2.0
Tissue: Undefined
Condition: Hepatocellular Cancer

Marker genes (14):
- TLR4 (toll like receptor 4): experiment (PMID 25511737)
- THY1 (Thy-1 cell surface antigen): reported as CD90; experiment (PMID 23638793); review (PMID 21125672); single-cell sequencing (PMID 29315726)
- CD44 (CD44 molecule (IN blood group)): experiment (PMID 23638793); review (PMID 21125672); single-cell sequencing (PMID 29315726)
- ABCG2 (ATP binding cassette subfamily G member 2 (JR blood group)): experiment (PMID 24194752)
- Keratin-19: experiment (PMID 25820415)
- ALDH: review (PMID 21125672)
- CD24 (CD24 molecule): single-cell sequencing (PMID 29315726)
- EPCAM (epithelial cell adhesion molecule): experiment (PMID 22904667, 23638793); single-cell sequencing (PMID 29315726)
- ANPEP (alanyl aminopeptidase, membrane): reported as CD13; single-cell sequencing (PMID 29315726)
- CXCR4 (C-X-C motif chemokine receptor 4): experiment (PMID 28789425)
- AFP (alpha fetoprotein): experiment (PMID 23638793)
- PROM1 (prominin 1): reported as CD133; experiment (PMID 22904667, 23638793); review (PMID 19016515, 21125672); single-cell sequencing (PMID 29315726)
- LIN28B (lin-28 RNA binding posttranscriptional regulator B): experiment (PMID 24244607)
- SOX12 (SRY-box transcription factor 12): experiment (PMID 29127951)

Cell type: Cancer stem cell, Undefined, Hepatocellular Cancer
Papers: Stem cell markers: insights from membrane proteomics?. Proteomics 2008 (PMID 19016515) | Cancer stem cells: problems for therapy?. The Journal of pathology 2010 (PMID 21125672) | CD133(+)EpCAM(+) phenotype possesses more characteristics of tumor initiating cells in hepatocellular carcinoma Huh7 cells. International journal of biological sciences 2012 (PMID 22904667) | Efficacy of using cancer stem cell markers in isolating and characterizing liver cancer stem cells. Stem cells and development 2013 (PMID 23638793) | Expression of Potential Cancer Stem Cell Marker ABCG2 is Associated with Malignant Behaviors of Hepatocellular Carcinoma. Gastroenterology research and practice 2013 (PMID 24194752) | Lin28B is an oncofetal circulating cancer stem cell-like marker associated with recurrence of hepatocellular carcinoma. PloS one 2013 (PMID 24244607) | Toll like receptor 4 facilitates invasion and migration as a cancer stem cell marker in hepatocellular carcinoma. Cancer letters 2014 (PMID 25511737) | Keratin 19, a Cancer Stem Cell Marker in Human Hepatocellular Carcinoma. Clinical cancer research : an official journal of the American Association for 2015 (PMID 25820415)
